Organism: Mus musculus
Source: RegNetwork

Targets (55):
Med7 Plin1 Med19 Adipoq Med13 Cdk19 Med14 Cebpb Ncoa6 Med30 Med28 Med10 Cd36 Tnf Med1 Egr2 Tgfb1 Med25 Med31 Ppargc1a Med17 Esrrb Pparg Med12 Med4
Med15 Med18 Tfcp2l1 Med16 Rxra Rnf2 Med11 Hdac3 Fabp4 Med13l Med26 Ncoa3 Med21 Med27 Tgs1 Nipbl Klf4 Cdk9 Lep Wnt1 Cdk8 Ccnd3 Thrap3 Cebpa Lpl
Smarcd3 Wnt10b Pck1 Tbl1xr1 Ep300

Regulator: Med23 (mediator complex subunit 23)
